Organism: Homo sapiens
Source: SMPDB, Enrichment Map gene sets

Genes (1):
- PDE4D (phosphodiesterase 4D)

Pathway: Dipyridamole (Antiplatelet) Action Pathway
Identifier: SMP0000264
